# Decreased Circulating Iron Level MP:0004151

Organism: Mus musculus
Source: Enrichr library MGI Mammalian Phenotype Level 4 2024
Set type: genes associated with a phenotype
Resource: http://www.informatics.jax.org/

Genes (70):
- Fbxo7 (F-box protein 7)
- Gimap6 (GTPase, IMAP family member 6)
- Prkab1 (protein kinase, AMP-activated, beta 1 non-catalytic subunit)
- Adad1 (adenosine deaminase domain containing 1)
- Hnf4a (hepatic nuclear factor 4, alpha)
- Ipo11 (importin 11)
- Kcne2 (potassium voltage-gated channel, Isk-related subfamily, gene 2)
- Neurl2 (neuralized E3 ubiquitin protein ligase 2)
- Nek11 (NIMA (never in mitosis gene a)-related expressed kinase 11)
- Umod (uromodulin)
- Gnao1 (guanine nucleotide binding protein, alpha O)
- Jmjd8 (jumonji domain containing 8)
- Mzb1 (marginal zone B and B1 cell-specific protein 1)
- Ube3c (ubiquitin protein ligase E3C)
- Prom2 (prominin 2)
- Slc46a1 (solute carrier family 46, member 1)
- Parvb (parvin, beta)
- Wdr36 (WD repeat domain 36)
- Ndufa1 (NADH:ubiquinone oxidoreductase subunit A1)
- Ltbp1 (latent transforming growth factor beta binding protein 1)
- Pkp4 (plakophilin 4)
- Slc46a3 (solute carrier family 46, member 3)
- Cand2 (cullin associated and neddylation dissociated 2 (putative))
- Mfsd2b (MFSD2 lysolipid transporter B, sphingolipid)
- Plcz1 (phospholipase C, zeta 1)
- Lonp1 (lon peptidase 1, mitochondrial)
- Polr2h (polymerase (RNA) II (DNA directed) polypeptide H)
- Il10 (interleukin 10)
- Zfp69 (zinc finger protein 69)
- Zwilch (zwilch kinetochore protein)
- Fbxo11 (F-box protein 11)
- Jak2 (Janus kinase 2)
- Cyp7a1 (cytochrome P450, family 7, subfamily a, polypeptide 1)
- Smoc1 (SPARC related modular calcium binding 1)
- Rps6kl1 (ribosomal protein S6 kinase-like 1)
- Rida (reactive intermediate imine deaminase A homolog)
- Chn1 (chimerin 1)
- Man2a1 (mannosidase 2, alpha 1)
- Abcg8 (ATP binding cassette subfamily G member 8)
- Anxa1 (annexin A1)
- Atp4a (ATPase, H+/K+ exchanging, gastric, alpha polypeptide)
- Sptssb (serine palmitoyltransferase, small subunit B)
- Nherf1 (NHERF family PDZ scaffold protein 1)
- Cp (ceruloplasmin)
- Rad1 (RAD1 checkpoint DNA exonuclease)
- Ywhab (tyrosine 3-monooxygenase/tryptophan 5-monooxygenase activation protein, beta polypeptide)
- Fam217b (family with sequence similarity 217, member B)
- Nub1 (negative regulator of ubiquitin-like proteins 1)
- Abca7 (ATP-binding cassette, sub-family A member 7)
- Cenpo (centromere protein O)
- Bzw2 (basic leucine zipper and W2 domains 2)
- Cblif (cobalamin binding intrinsic factor)
- Hmox1 (heme oxygenase 1)
- Rhot2 (ras homolog family member T2)
- Sidt2 (SID1 transmembrane family, member 2)
- Pitx3 (paired-like homeodomain transcription factor 3)
- Pepd (peptidase D)
- Rhbg (Rh family B glycoprotein)
- Fto (FTO alpha-ketoglutarate dependent dioxygenase)
- Trf (transferrin)
- Slc40a1 (solute carrier family 40 (iron-regulated transporter), member 1)
- Tnip1 (TNFAIP3 interacting protein 1)
- Rin3 (Ras and Rab interactor 3)
- Gast (gastrin)
- Tmprss6 (transmembrane serine protease 6)
- Slc29a3 (solute carrier family 29 (nucleoside transporters), member 3)
- Lcn2 (lipocalin 2)
- Tfrc (transferrin receptor)
- Rap2b (RAP2B, member of RAS oncogene family)
- Wee2 (WEE1 homolog 2 (S. pombe))
